# orotic aciduria

Organism: Drosophila melanogaster
Source: Alliance of Genome Resources disease annotations
Evidence codes: IEA electronic annotation

A pyrimidine metabolic disorder that is characterized by an excessive secretion of orotic acid in urine.

Associated genes (2):
- r (rudimentary): implicated via orthology, IEA based on pyr-1 (Cel)
- r-l (rudimentary-like): implicated via orthology, IEA based on UMPS (Hsa), umps-1 (Cel)

Identifier: DOID:0050833
Synonyms: hereditary orotic aciduria; hereditary orotic aciduria, type 1; OPRT AND ODC DEFICIENCY; Orotate phosphoribosyltransferase and omp decarboxylase deficiency; OROTATE PHOSPHORIBOSYLTRANSFERASE AND OROTIDYLIC DECARBOXYLASE DEFICIENCY; Oroticaciduria 1
Parent terms: is a pyrimidine metabolic disorder; is a purine-pyrimidine metabolic disorder
